# GOBP_BETA_ARRESTIN_DEPENDENT_DOPAMINE_RECEPTOR_SIGNALING_PATHWAY

Organism: Homo sapiens
Source: MSigDB 2026.2.Hs, GO biological process

beta-arrestin-dependent dopamine receptor signaling pathway

Members (5):
- ARRB2 (arrestin beta 2)
- DRD2 (dopamine receptor D2)
- GSK3B (glycogen synthase kinase 3 beta)
- AKT1 (AKT serine/threonine kinase 1)
- GSK3A (glycogen synthase kinase 3 alpha)

Exact source: GO:0160213
